Curated Gene Ontology annotations of one organism
Evidence codes: IPI physical interaction; ISS sequence or structural similarity

L-malate dehydrogenase (NAD+) activity (molecular function, GO:0030060)
- mdh (Malate dehydrogenase): enables, ISS

identical protein binding (molecular function, GO:0042802)
- Abu_1752 (Ion transport domain-containing protein): enables, IPI with UniProtKB:A8EVM5 PMID:21743477; enables, IPI with UniProtKB:A8EVM5 PMID:22678296; enables, IPI with UniProtKB:A8EVM5 PMID:24270805

Organism: Aliarcobacter butzleri RM4018
